developmental and epileptic encephalopathy 79
Homo sapiens, Rat Genome Database disease ontology annotations

A developmental and epileptic encephalopathy characterized by onset in the first months of life of refractory seizures, severely impaired psychomotor development, hypomyelination, cerebral atrophy, and thinning of the corpus callosum that has material basis in heterozygous mutation in the GABRA5 gene on chromosome 15q12.

Identifier: DOID:0112215
Synonyms: DEE79; early infantile epileptic encephalopathy 79; EIEE79; GABRA5-RELATED CONDITION
Parent terms: is a early infantile epileptic encephalopathy; is a autosomal dominant disease; is a developmental and epileptic encephalopathy
Evidence codes: IAGP association of genotype and phenotype

Genes annotated directly (1):
- GABRA5 (gamma-aminobutyric acid type A receptor subunit alpha5): IAGP from ClinVar; IAGP from OMIM; IAGP from ClinVar PMID:25741868; 1 more
